Set: proton-transporting atp synthase complex, coupling factor f(o)
Species: Homo sapiens
Database: Harmonizome dataset GO Cellular Component Annotations
Description: All non-F1 subunits of a hydrogen-transporting ATP synthase, including integral and peripheral membrane proteins. (Gene Ontology, GO_0045263)
Link: http://amigo.geneontology.org/amigo/term/GO:0045263
Set type: cellular component
Association: gene-cellular component associations from curated gene annotations
Measurement: association by literature curation

Genes (13):
ATP5MC1, ATP5MC2, ATP5MC3, ATP5ME, ATP5MF, ATP5MG, ATP5MGL, ATP5PB, ATP5PD, ATP5PF, DMAC2L, MT-ATP6, MT-ATP8
